Phenotype: increased osteocyte number
Species: Mus musculus
Database: Mouse Genome Informatics, Mammalian Phenotype annotations of single-gene genotypes
Description: greater than average number of mature osteoblasts that have become embedded in the bone matrix (osteoid) in small cavities called lacunae and that extend cytoplasmic (dendritic) processes away from the cell body toward other osteocytes and neighboring cells in small channels called canaliculi
Identifier: MP:0030482
Parent terms: is a abnormal osteocyte number

Genes whose perturbation gives this phenotype (5):
- Notch3 (notch 3): Notch3<em1Ecan>/Notch3<+> PMID:30042232
- Col1a2 (collagen, type I, alpha 2): Col1a2<oim>/Col1a2<oim> PMID:8446583
- Sost (sclerostin): Sost<tm1Lhe>/Sost<tm1Lhe> PMID:19419300
- Suco (SUN domain containing ossification factor): Suco<Gt(KST050)Byg>/Suco<Gt(KST050)Byg> PMID:20440000
- Naca (nascent polypeptide-associated complex alpha polypeptide): Naca<tm1.1Star>/Naca<tm1.1Star> PMID:19884350
